GO term: IMP biosynthetic process
Species: Saccharomyces cerevisiae S288C
Database: Gene Ontology annotations
Description: The chemical reactions and pathways resulting in the formation of IMP, inosine monophosphate.
Identifier: GO:0006188
Synonyms: IMP anabolism; IMP biosynthesis; IMP formation; IMP synthesis
Parent terms: is a purine ribonucleotide biosynthetic process; is a purine ribonucleoside monophosphate biosynthetic process; is a IMP metabolic process
Child terms with annotated genes: 'de novo' IMP biosynthetic process (9); IMP salvage (3)
Aspect: biological process
Evidence codes: IBA biological aspect of ancestor

Genes annotated directly (1):
- AMD1 (AMP deaminase): involved in, IBA

Further genes annotated to more specific terms (11):
- ADE4 (amidophosphoribosyltransferase)
- ADE1 (phosphoribosylaminoimidazolesuccinocarboxamide synthase)
- XPT1 (xanthine phosphoribosyltransferase)
- ADE6 (phosphoribosylformylglycinamidine synthase)
- ADE8 (phosphoribosylglycinamide formyltransferase)
- HPT1 (hypoxanthine phosphoribosyltransferase)
- ADE16 (bifunctional phosphoribosylaminoimidazolecarboxamide formyltransferase/IMP cyclohydrolase ADE16)
- ADE57 (bifunctional aminoimidazole ribotide synthase/glycinamide ribotide synthase)
- ADE17 (bifunctional phosphoribosylaminoimidazolecarboxamide formyltransferase/IMP cyclohydrolase ADE17)
- ADE13 (adenylosuccinase ADE13)
- ADE2 (phosphoribosylaminoimidazole carboxylase ADE2)
